# GOBP_CORTICAL_ACTIN_CYTOSKELETON_ORGANIZATION

Organism: Mus musculus
Source: MSigDB 2026.2.Mm, GO biological process

cortical actin cytoskeleton organization

Members (46):
Actr3, Actr3b, Akap11, Anln, Arf6, Arpc1a, Arpc1b, Arpc2, Asb7, Calr, Cavin3, Cdk5, Coro1c, Dlg1, Ect2, Ehd2, Epb41, Epb41l1, Epb41l2, Epb41l3, Ezr, Fmnl1, Fmnl2, Gulp1, Iqgap1,
Iqgap2, Iqgap3, Kcnc3, Llgl1, Llgl2, Misp, Nckap1, Nckap1l, Pdcd6ip, Plec, Plek, Pls1, Rab13, Racgap1, Rhoq, Rock1, Rock2, Rtkn, Strip1, Tln1, Vil1

Exact source: GO:0030866
